deoxyribonucleotide catabolic process
Homo sapiens, miEAA, miRPathDB GO Biological process mature

microRNAs (1):
- hsa-miR-215-5p
